# MRE11

Organism: Homo sapiens
Source: miEAA, miRTarBase mature

microRNAs (79):
- hsa-miR-1-3p
- hsa-miR-1200
- hsa-miR-122b-3p
- hsa-miR-1292-5p
- hsa-miR-1296-3p
- hsa-miR-130b-5p
- hsa-miR-1827
- hsa-miR-185-5p
- hsa-miR-1976
- hsa-miR-21-3p
- hsa-miR-210-3p
- hsa-miR-2110
- hsa-miR-23a-5p
- hsa-miR-23b-5p
- hsa-miR-30a-5p
- hsa-miR-3124-3p
- hsa-miR-3175
- hsa-miR-34a-5p
- hsa-miR-373-3p
- hsa-miR-375-3p
- hsa-miR-3925-5p
- hsa-miR-3929
- hsa-miR-4271
- hsa-miR-4279
- hsa-miR-4306
- hsa-miR-4324
- hsa-miR-4446-5p
- hsa-miR-4478
- hsa-miR-4481
- hsa-miR-4510
- hsa-miR-4633-3p
- hsa-miR-4644
- hsa-miR-4649-3p
- hsa-miR-4722-3p
- hsa-miR-4722-5p
- hsa-miR-4723-5p
- hsa-miR-4725-3p
- hsa-miR-4745-5p
- hsa-miR-4755-5p
- hsa-miR-4768-3p
- hsa-miR-485-5p
- hsa-miR-491-5p
- hsa-miR-498-5p
- hsa-miR-5006-3p
- hsa-miR-544b
- hsa-miR-5698
- hsa-miR-6077
- hsa-miR-6127
- hsa-miR-6129
- hsa-miR-6130
- hsa-miR-6133
- hsa-miR-642a-5p
- hsa-miR-6500-5p
- hsa-miR-6512-5p
- hsa-miR-660-3p
- hsa-miR-665
- hsa-miR-6727-3p
- hsa-miR-6731-5p
- hsa-miR-6747-3p
- hsa-miR-6760-5p
- hsa-miR-6780b-5p
- hsa-miR-6791-3p
- hsa-miR-6795-5p
- hsa-miR-6796-3p
- hsa-miR-6808-5p
- hsa-miR-6829-3p
- hsa-miR-6869-5p
- hsa-miR-6870-5p
- hsa-miR-6873-5p
- hsa-miR-6874-5p
- hsa-miR-6884-5p
- hsa-miR-6887-5p
- hsa-miR-6893-5p
- hsa-miR-7111-5p
- hsa-miR-7160-5p
- hsa-miR-8085
- hsa-miR-940
- hsa-miR-99a-3p
- hsa-miR-99b-3p
